Set: NCI-H358
Species: Homo sapiens
Database: Enrichr library DepMap CRISPR GeneDependency CellLines 2023
Set type: genes whose CRISPR knockout reduces the fitness of a cancer cell line
Resource: https://depmap.org/

Genes (347):
COX6B1, MRE11, RPL23A, AGAP9, NAMPT, IPPK, STXBP3, MRPS35, OR10A4, AARS2, COXFA4, MRPS17, VOPP1, FAAP100, ZNHIT1, TRMT10C, RPL6, POU5F1B, RMND1, CTAGE9, SPRR1B, RALGAPA1, MTHFD1, ATXN10, NRBF2,
CHTF18, TEPSIN, MAFG, ZNF593, SUMO2, HAPSTR1, ZC3H3, UQCRB, MT1G, GZMH, TIPE2, EARS2, WDR70, PNISR, BRD7, TBC1D28, SFTA2, MRPS6, ADH5, LCE2C, CEP55, MRPL23, CAD, NME2, NDUFV1,
FOXM1, RAB7A, SLC4A7, OR10C1, HNRNPA1L2, AMY2A, LMTK1, SOCS5, FARS2, MAF1, RBM4B, CADM4, SPATA31A7, GART, TMEM242, MPRIP, NSUN4, H1-7, ATIC, NACA2, EIF1AY, CWC25, VTI1B, ORC3, FCHO2,
SETD2, RNF168, AQP7, TUBD1, FAM204A, HNRNPR, IDH3A, YME1L1, CABP4, RPSA, KRTAP21-1, LSM12, ZRANB2, TACC3, CNN2, KMT2A, RPL36A, TPK1, PRB4, DUXA, CHTF8, ST3GAL1, H2AC8, GRINA, NDUFB4,
USE1, RRN3, ENSA, GCN1, DARS2, SV2A, ASCC3, RPL13A, CEP97, UFC1, PF4, RPS10, LENG8, CD7, SMS, WDR26, CAND1, NSMCE1, PGP, SEPHS2, ITPK1, SLC38A2, ADSS2, TSC22D2, FCGR1A,
NDUFB8, FOXO3, RPL15, CAMKK2, LRRC37A3, HAX1, HSP90AA1, COA7, GGTLC1, SLC7A5, SLC25A10, H3-4, PTTG1, KRTAP10-9, NDUFAF4, RPL21, COX5B, OR4K1, UBE2T, SNRPD3, LIN54, MTCH2, KGD4, MYBL2, SLC25A38,
PIK3CA, CD2BP2, MRPL24, MTRF1L, PRUNE1, NDUFB6, MXRA7, XRCC4, C1QBP, NDUFA1, TOX4, COX14, SCYL1, TMEM276, PTMS, PGM3, BRPF1, TRIP4, UQCRQ, CATSPERQ, MRPL18, CTDNEP1, KRAS, ABCD4, NDUFA13,
NDUFS1, BCS1L, STRIP1, METTL1, DHODH, MTR, NDUFA5, GOLGA8R, HECTD1, LCE1F, GCSH, CHRNG, HAPLN2, UBB, RBM12, CD3D, HIGD2A, SLC20A1, STX4, RAB6A, ALG10B, YWHAZ, SLC16A3, EEF1A1, CLPB,
C3orf38, MRPS28, SLC3A2, ENDOG, TFAP4, TEN1, MRPS2, DNAJC19, UQCR10, WAPL, PTCD1, IGLON5, CCDC144A, UXS1, ZNF322, UBE2H, SYNCRIP, INTS4, KRT8, CDC25B, PEAR1, SLX9, NDUFS2, IGF1R, SHLD2,
CXCL1, PTP4A1, BIRC6, ASS1, LST1, FRG2C, SLC7A1, XRCC2, ANKRD49, TBC1D10C, SEPSECS, RGP1, C17orf58, FOSL1, VEZT, SSBP3, SDHAF2, NDUFA9, CBFB, ADAT3, TOR2A, C18ORF21, EAF1, TNNT2, RPL35A,
TMSB10, LLPH, PRRC2A, CEP131, UBR5, SLF1, MRPL12, HK2, FBLIM1, FIS1, DLST, VPS16, PIGH, ZFP41, MTFMT, NPB, RPL7L1, ATP5MC2, CHCHD3, RRAGA, ECM1, RABIF, FSCN2, CLK2, SLC16A5,
AP3S1, GMNN, QRSL1, SSBP1, RTTN, GOLT1B, UBIAD1, DPPA5, DNAJB6, SMG1, CTRB2, NKX2-1, SLC2A1, UMPS, MTX2, C9orf78, NDUFC1, GFM1, UTP14A, RAB10, UBA5, MRPS25, KCNJ9, LARS2, HMGN1,
PRAMEF20, TSGA10IP, IMPDH2, ABHD17A, INS, RPS2, WDR59, PPCDC, SLC39A10, PFAS, DDA1, HSD17B10, UAP1, NCOA4, LIAS, ELAVL1, NDUFA8, RCC1L, MRPL14, HSF1, DPY19L2, TAFAZZIN, UBA6, ZNF687, TKT,
OTUD5, GGT1, SCRT1, GRAP, EHMT2, MRPL22, IPMK, OST4, WDR36, ZC3H13, TWNK, REV3L, ATP5ME, ALPK3, AHCYL1, SLC25A19, IER3IP1, SOX9, DICER1, FAM25A, MCRIP1, MRPL28
